Duck hepatitis B virus isolate DHBVQCA34: curated Gene Ontology annotations
Source: UniProt-GOA
Evidence codes: ISS sequence or structural similarity

host cell cytoplasm (cellular component, GO:0030430)
- C (Capsid protein): located in, ISS
